Set: Bilateral Microphthalmos
Species: Homo sapiens
Database: Harmonizome dataset DisGeNET Gene-Disease Associations
Description: A developmental anomaly characterized by abnormal smallness of both eyes. (Human Phenotype Ontology, HP_0007633)
Link: https://www.disgenet.org/browser/0/1/0/C1843496
Set type: disease
Association: gene-disease associations curated from genetic association studies
Measurement: genetic association by data aggregation from genome-wide association and other genetic association studies

Genes (34):
- BMP4 (bone morphogenetic protein 4)
- ERCC1 (ERCC excision repair 1, endonuclease non-catalytic subunit)
- ERCC2 (ERCC excision repair 2, TFIIH core complex helicase subunit)
- ERCC3 (ERCC excision repair 3, TFIIH core complex helicase subunit)
- FAM111A (FAM111 trypsin like peptidase A)
- FIG4 (FIG4 phosphoinositide 5-phosphatase)
- FOXE3 (forkhead box E3)
- FRAS1 (Fraser extracellular matrix complex subunit 1)
- GDF3 (growth differentiation factor 3)
- GDF6 (growth differentiation factor 6)
- GH1 (growth hormone 1)
- GJA1 (gap junction protein alpha 1)
- GJA3 (gap junction protein alpha 3)
- GTF2E2 (general transcription factor IIE subunit 2)
- GTF2H5 (general transcription factor IIH subunit 5)
- HCCS (holocytochrome c synthase)
- KMT2A (lysine methyltransferase 2A)
- MPLKIP (M-phase specific PLK1 interacting protein)
- OLFM2 (olfactomedin 2)
- OTX2 (orthodenticle homeobox 2)
- PAX6 (paired box 6)
- PEX6 (peroxisomal biogenesis factor 6)
- PTCH1 (patched 1)
- PUF60 (poly(U) binding splicing factor 60)
- PXDN (peroxidasin)
- RAX (retina and anterior neural fold homeobox)
- RNF113A (ring finger protein 113A)
- RTTN (rotatin)
- SHH (sonic hedgehog signaling molecule)
- SOX2 (SRY-box transcription factor 2)
- STRA6 (signaling receptor and transporter of retinol STRA6)
- TCOF1 (treacle ribosome biogenesis factor 1)
- VAC14 (VAC14 component of PIKFYVE complex)
- YAP1 (Yes1 associated transcriptional regulator)
